Organism: Homo sapiens
Source: Harmonizome dataset Allen Brain Atlas Adult Human Brain Tissue Gene Expression Profiles
Set type: tissue
Association: gene-tissue associations by differential expression of gene across tissues
Measurement: gene expression by microarray

High expression (302):
TIMM10, AMZ2P1, ENO1, SAP18, COL20A1, SLC25A18, LOC729859, POLE4, GPT2, ATP2C2, SGSM2, PRKD2, PRODH, KRT1, DZIP1, PMVK, LOC644172, SEMA4A, MRPL24, FGFBP3, ADD3, EDARADD, HBG1, TFPT, SCARA5,
HBG2, CSRNP1, FTH1, INPPL1, IDH2, MED16, C22orf39, LOC644563, KCTD15, DVL1, TSKU, LOC148430, GPR17, CLU, RAB34, ITM2C, ZFYVE21, B4GALNT4, RPS2, CHMP4A, GTF3C6, TBC1D14, TKFC, ERH, LOC148413,
RGR, TSPOAP1, RPS2P32, RS1, OAZ2, ZSWIM7, ELFN2, TMED9, STK25, ALDH1L1, MYL3, ST6GALNAC6, UBE2M, GLDC, HIF3A, GPNMB, LPAR3, HRAS, PGA3, ACTG1, PSMG3-AS1, FXYD6, TSR2, ADORA2B, AMPD2,
CHMP2A, MTCH1, UBE2MP1, LOC100294362, UFC1, SMARCA4, BCR, TYW5, PSMD4, SBF1, TSTD1, RLBP1, PLAC9, VTI1B, MAPK3, FRMD4A, PTPRA, PHACTR3, EIF4A1P4, TMED1, KANSL1-AS1, WNT10B, CRAT, ZFP64, WDR13,
PSMC3, DNPEP, RPSAP9, VWA3A, DLL3, KLC1, PLPP3, BCAN, DCTD, SRM, MAPK8IP2, THRA, GNB4, TRAPPC6A, ANAPC11, GNB2, PDGFC, GPKOW, TMEM94, LOC389895, ADGRV1, CCN1, ACO2, MIR9-2HG, GOLGA6L5P,
TTYH1, LSM3, CHST7, SAT1, UBXN6, MPHOSPH6, SLC35E2B, WBP1, DEFA3, SLC39A12, HDAC5, OCA2, RAC1, HEXA, IQCF3, TMSB4X, PABIR3, DCTN6, DDB1, RPL31P11, TMPRSS5, GPS2, NSDHL, ALAD, DNAJC7,
ADHFE1, RPL31, STARD3, CLPTM1, DTNBP1, UCHL3, CCN2, CHID1, RAP1GAP, RPSAP52, SELENBP1, CNPY3, SH3GL3, NUDT2, PPP1R16A, PELP1, CPLANE2, PTGR2, C11orf97, KLF15, SURF1, NR0B1, OSR1, FAM120AOS, TMEM9,
SLN, MPV17, PTPRZ1, VWCE, TNFRSF14, ANKDD1A, CLDN10, FUZ, ADGRG1, OAF, UBE2L6, NUDC, RHOBTB3, GSTM5, EMID1, HTRA2, TUBA1A, ADSL, IQCE, CHTF8, ACTN3, RPSAP15, LOXL3, FAM107A, NSFL1C,
IZUMO4, NR4A1, SAMD4B, FADS3, AGAP3, TLCD1, IFT25, FOXRED2, PMM1, EIF3C, LYVE1, RAPGEF1, ZNF622, FARP1, SUPT5H, FLJ37035, NSMF, C19orf47, CERS4, NCAN, KLHDC8B, BAP1, GLP2R, NELFB, TUBAP2,
FBXW4, DNAJB2, TFRC, SOX2, S100A8, GPAA1, BLTP2, PLIN2, DOK6, SLCO1C1, BTBD2, AGAP1, ALDH6A1, DGCR6L, SCRIB, IVD, PAAF1, TANGO6, TMEM233, POLR3H, CDKN2D, PFKL, CD5, GPR160, LOC100288570,
TGFB3, ANGPTL1, CCDC86, RHCG, HEMK1, DPCD, SMARCD3, LMAN2, POTEM, ERI3, ALDH2, HSD11B1L, CENPW, PDAP1, FLJ12825, NPM3, RER1, GRP, OGG1, CMSS1, MED29, OTUB1, GXYLT2, GNAI2, HGS,
SMUG1, CMTM1, NUBPL, TECPR2, C1R, HES5, SH3GLB2, TYW1, DDAH1, GBA1, CTSH, PPP1R12C, PNPLA3, JUNB, C1QTNF9B, RIC8A, TP53BP2, SELENOW, LOC100288911, RIDA, CTH, PID1, GPC2, TCEA3, BPHL,
DPPA5, RPS4Y1

Low expression (780):
RCC1, COLEC10, APOC4, METTL15, LRRC72, LRRC49, UBE4A, ALDH3A2, POFUT4, LRRC30, GSTA3, ELOA3P, ZNF252P, RXFP3, SEC31A, LDLRAD2, LOC284412, KCNH6, FKBP4, NOTUM, PKP1, ZNF75A, THAP1, KLHL11, HOXA7,
OR5B21, OSTCP2, ADIG, MISP, MTRR, TMPRSS9, INTS12, AP1G1, WNK4, SUZ12, RANBP6, TRMT10A, FAM43A, MAGEA2, ZNF195, ZNF317, CEPT1, KCNQ4, NLRP4, MINDY3, POLR1G, CBX8, SCYL2, ARK2N, RAB3GAP2,
LOC100134173, TRIM16L, PRM1, TPP2, ZFHX2, CDHR5, FITM2, MAP2K7, GCGR, OR2T4, LRPPRC, NLRP11, DCAF12, VWA5B1, TBC1D19, C4BPA, MAP1LC3B, PIK3CA, LINC01233, JAK1, DCPH1, ZNF615, ATAD1, OR10G3, TRIM61,
RNF187, ZNF101, NFXL1, KRTAP12-3, CNNM2, FAM201B, COL14A1, LOC644422, FAM222B, PIK3CB, EMILIN3, PAFAH1B2, FLJ45482, RBAK, MUSK, PRR23A, VN1R2, PLA2G4F, CCDC126, SLC35G1, CLDN6, KPLCE, DDX18, LENG9, SCN11A,
CS, TAF5L, SOST, GATA6, LEPROTL1, ERN2, PLEKHA8P1, GPX2, PCDH12, AFG3L2, CDK2, SPMIP9, ABCC1, FAM151A, NPSA, SPDYA, CRYBA2, HSPA4L, LOC90246, FLJ23867, GFM1, HAPLN3, ARID1B, LOXHD1, CALCB,
OBP2B, OR51A7, RNF207, BICRA, MGARP, GLB1L2, ADAMTSL4-AS1, TRPM7, SHOX2, ADAMTS5, STPG1, RWDD2B, LOC494141, CDKN2AIP, TCN1, FRAT2, ELANE, OPN1SW, MRPL50, CCL15, ZNF570, FUT7, OR2T12, DCTN4, BEND6,
SACM1L, F10, HID1, UBAP1, UPF2, PLCB3, VGLL2, ATP5MC3, PPP6R3, OTULIN, PPTC7, SSTR4, GPHRB, SLC25A3, SEC14L4, SLC25A40, KRT85, CBY3, WDR70, ZMYM4, IDO1, SERPINB9, GPR31, HOXA2, TRGV5,
CDR1, ARHGAP11A, CALM2, LCN1, SLC25A51, SLC6A6, ITPRIPL1, LPO, DEFB104A, EPB42, DQX1, KIR3DL1, C5orf46, LONRF3, ELOVL4, PIGW, MPHOSPH10, ALDH3B2, OR8B3, CELF5, OR4X1, RPRD2, ATG4A, NTN3, ORMDL3,
ASIC3, EYA3, LMX1B, CYP17A1, TMPRSS11E, ZNF182, PAX7, STK26, XPO4, CEBPG, WDR81, PAIP1, GH1, SLC22A20P, FEV, SANBR, CAAP1, TACC3, GOLPH3, KLK2, MRPS10, METTL14, PRKAA1, LSR, MTERF3,
PMS2P5, FGF8, CUL5, VWA8, HS6ST2, MUL1, ZNF30, RNF103, DDX39B, RAB39B, ARTN, THBS1, CST2, KRTAP19-4, PAX8, FAM222A-AS1, FYTTD1, NPC1L1, EEF1E1, CYP24A1, INS, DOK3, HTR3C, PAPOLG, TCF23,
EIF2B3, KLK15, CBLN3, LARS1, FBH1, ENTPD7, C1GALT1C1, ZNF41, NLRP6, MAJIN, NF1, LINC00339, RBMY1A3P, SF3B4, ZSWIM5, PAPOLA, KCNJ14, GATC, FGF4, YTHDF3, ZNF367, IL26, PLEKHG4B, DNAJC28, PRSS47P,
GPR85, SUPT20H, AJM1, LOC646513, SFTPA1, SECTM1, PKD2L2, ZNF555, MROH5, HGC6.3, ATG16L1, LARP1BP1, MAP1LC3BP1, CCNA2, OR4A15, MYF6, RTL4, GTPBP10, SLC6A4, NR1I3, TUBE1, SERTAD4, NEXN, GJB7, SMC2,
BTN2A3P, ZNF180, ESPN, SGPP2, USH1G, TRIM40, TFF1, EXTL2, IL12RB1, ZNF843, SLC16A6P1, LOC440173, MAGEC1, PHETA1, NKAPL, USP38, SMG1P5, IRGC, CSMD2, AIRIM, MMP11, SLC39A9, NDUFS7, MRGPRE, NANP,
HAPSTR1, SPOUT1, DNAI1, PEX12, ARHGAP27, NEFH, VPS50, CD70, OR7A10, CENPBD1P, LAG3, XRCC5, PTPN20, MUC6, FOXE3, CLEC10A, CXCR1, TRIM65, SLC16A6, LTB, MAK16, SPIB, FOXN4, TOP1P2, INA,
PCDHB13, LOX, PINX1, C22orf15, SOX7, OTC, LINC00652, GPR52, GABPB1, ACVR1, FGF6, IGHG4, ZNF155, PDP2, ZNF623, SIRPD, UBR2, CWC15, ZNF383, SEC61A2, CNOT1, NUP93, MC5R, C4BPB, PECR,
HSBP1L1, ZNF860, ACCSL, OTOP2, ERCC6L2-AS1, HOXA3, C4orf33, DEUP1, LTN1, DBX1, KLK12, SMAD5-AS1, CDKN2A-AS1, NPEPPS, LIAS, CELA2A, CAGE1, ITPRID1, CCDC40, H4C6, CHRNA1, HAP1, GPBAR1, EPDR1, GPAT3,
ABHD11, SLMAP, POM121L4P, FAR1, TAS2R50, SEPHS2, RNU12-2P, CYP7A1, SIX5, ZFP3, INSL3, LOC441455, USP33, APOA5, NOP9, KRTAP12-1, BHLHA15, LRRC45, COX8C, HOXA4, IGF2-AS, ORAI3, ITIH6, KRTAP4-3, GLRA1,
ZNF672, LIPI, YTHDF1, WASHC2A, RAB8A, ARIH1, PANX3, GK3, CT45A6, APLP2, CLVS1, MANEAL, NOC4L, BMP5, OR2A12, CHMP4C, PODN, TMPPE, SKIC3, ARHGAP11B, LDHB, CHMP7, INTS8, SCTR, PRSS21,
SLC2A3P1, TANK, SERAC1, FOXA3, TAS2R31, SENP5, DMXL2, SV2C, ASPN, OR2T5, PBDC1, SLC36A4, ZNF703, CFAP299, GPR45, SNX12, NOLC1, KLHDC7A, ABCE1, N4BP1, ZNF284, CPS1-IT1, C9orf72, OCLM, STC2,
ANKRD52, AREG, GUCY2GP, SFTPB, FRMPD1, H4C16, MECP2, ANO9, MYBPC3, HCG4B, BCL2L13, LINC02870, TARS1, USP10, KCNK15, ESRRG, OR2T27, ZNF286A, ACTL7A, RAG1, KRTDAP, SIGMAR1, FAM30A, NT5C1A, GPR157,
OR13H1, TMEM184A, SGPP1, UCK2, PPP1R15B, ARMS2, LOC100132062, FAM110D, ZSCAN1, CDC42BPA, TXNDC15, NEU2, STARD4, TAF3, GAPDH, H1-3, IMPG2, SOX14, WDR55, PYROXD1, SNX16, AGRP, ZAR1, RNF151, ZNF35,
TAF11, SLC24A5, LPAL2, ZCCHC10, CR1, C11orf21, COL6A5, PSMG2, CEACAM4, SLC36A2, SYCP1, LOC727803, SPACA5, MTMR4, F2RL3, MAP3K7, CCNG1, CSF1, DLAT, TRIM42, TIGD4, CORO2B, PRDM7, CISD2, CLASP1,
GSR, NCAPH, PLA2R1, DNAJC27, PRR3, NPVF, AZU1, DGKK, TBC1D30, OR14A16, C1QTNF8, DEFB128, KRTAP8-1, MAGEC2, ICAM4, FLJ13224, GMCL2, OR6C74, MSL2, NUTM2F, NR0B2, ZNF542P, OR2G6, PSPH, AJUBA,
ZBTB33, SYT2, PGR, PAK1IP1, XXYLT1, NRTN, TNFRSF4, SLC35B4, ALG2, TEX2, UBA3, NIPAL1, CD274, ZNF174, MAGEA5P, CHORDC1, HSPB9, KRTAP10-7, RPE, ZNF699, TAS2R19, TRIM13, FCMR, STIMATE, ZNF778,
SEPTIN14, AAR2, UBTD2, OR10A2, MPZL3, SHOX, OR2C1, NSUN4, FTO, ZNF57, VESTAR, ALKBH1, LINC00515, WASHC2C, IPMK, RNF19B, CEBPE, SLC39A8, PAGE1, DAZAP2, LINC01588, PAPPA2, GLYATL2, LRG1, LINC01126,
LOC400750, MCOLN3, SDC1, GEMIN5, ZNF165, ELMO3, UBE3C, FOCAD, GLIS2, OPA3, RNLS, MID2, MYL2, GTF2B, ASPSCR1, UCP3, SCRN1, PRLHR, BLTP3B, TRMT61B, RAX, ADGRG2, TMEM201, ZNF333, ZNF37A,
UBE4B, BLTP3A, OR4D6, GPBP1L1, TMPRSS12, GPR180, SUN5, TTC14, TRIM16, TTTY6B, ACOT11, ATF5, TMEM267, GATA1, NDUFA5, ESRRB, TLX1NB, ZMYM6, TAF2, ANO7, NOP14, INPP5F, ARNT, PPY2P, NRK,
CCR10, SIKE1, ZNF558, VCF2, OR14C36, TMEM184C, GPR150, DEXI, MRPL1, OR2H2, KLHL30, ZNF879, TCAM1P, TOPORS, YIPF7, KRTAP19-5, SPATA31G1, PTF1A, EPB41L3, FBXO42, DEFB129, ATP6V0A2, MINPP1, CYP26C1, EIF5A,
TAS2R43, NONO, NAA25, LIN7C, TMEM252, RECQL, DUX4L3, TCHP, LOC100130093, ANKRD53, GATA3, GPR146, ARSD, TBC1D9, GRWD1, HPX-2, MINAR2, EIF3B, POMC, ZNF268, PANK1, NUDT8, BPIFB3, MIR1-1HG, HYLS1,
RPS26, TRPC3, OGFOD1, WFDC8, POM121L12, ZNF354C, LIN52, VCF1, ZBTB38, F2RL1, INHBA, BATF, RLN2, SLC7A6, HPSE, BCL9, CYB561D1, C20orf141, SNX31, DNAAF3, DEFB130A, OR1F2P, GLYATL1, TSPYL3, PLCD4,
LMBR1, RNASE2CP, OR52B6, RAB2B, LEMD2, FLT4, PCDHGA4, CLASP2, PRKAR2A, MYBL2, KLHL18, ZSWIM8, KRTAP3-2, DAXX, GPHB5, ADH4, RPEL1, HAS3, CCDC185, NDUFAF4, PIAS2, CLCN3, MYOZ3, NCBP1, AFTPH,
ALX1, POLR3G, LY6S-AS1, TAS2R41, BPGM

Gene set: subcallosal cingulate gyrus, left
